# GO0050679 positive regulation of epithelial cell proliferation

Organism: Rattus norvegicus
Source: miEAA, miRWalk GO mature

microRNAs (8):
- rno-miR-98-5p
- rno-miR-34a-5p
- rno-miR-18a-5p
- rno-let-7a-5p
- rno-miR-206-3p
- rno-miR-494-3p
- rno-miR-320-3p
- rno-miR-1-3p
